Testicular hypofunction
Homo sapiens, Enrichr library PheWeb 2019

Set type: genes mapped to variants associated with a trait
Resource: http://pheweb.sph.umich.edu/

Genes (21):
- AL117190.3
- AP003062.1
- APC (APC regulator of Wnt signaling pathway)
- BEND7 (BEN domain containing 7)
- CLTA (clathrin light chain A)
- CTC-349C3.1
- FABP6 (fatty acid binding protein 6)
- GOLIM4 (golgi integral membrane protein 4)
- GRM7 (glutamate metabotropic receptor 7)
- LRIG3 (leucine rich repeats and immunoglobulin like domains 3)
- LRRC7 (leucine rich repeat containing 7)
- LSM6 (LSM6 homolog, U6 small nuclear RNA and mRNA degradation associated)
- MAML2 (mastermind like transcriptional coactivator 2)
- MYT1L (myelin transcription factor 1 like)
- NCAM1 (neural cell adhesion molecule 1)
- NXPH1 (neurexophilin 1)
- RGMB (repulsive guidance molecule BMP co-receptor b)
- SALL1 (spalt like transcription factor 1)
- THSD7A (thrombospondin type 1 domain containing 7A)
- WWOX (WW domain containing oxidoreductase)
- ZNF706 (zinc finger protein 706)
